microRNA set: lysophosphatidylethanolamine acyltransferase activity (GO:0071618)
Species: Homo sapiens
Database: miEAA, GO Annotations indirect mature

microRNAs (28):
hsa-miR-193b-3p, hsa-miR-155-5p, hsa-let-7b-5p, hsa-miR-6885-3p, hsa-miR-4804-3p, hsa-miR-93-5p, hsa-miR-3689f, hsa-miR-3689e, hsa-miR-5586-3p, hsa-miR-20b-5p, hsa-miR-6871-5p, hsa-miR-664a-5p, hsa-miR-17-5p, hsa-miR-20a-5p, hsa-miR-3689b-5p, hsa-miR-130b-3p, hsa-miR-4720-3p, hsa-miR-106b-5p, hsa-miR-21-5p, hsa-miR-892b, hsa-miR-3689a-5p, hsa-miR-8076, hsa-miR-5089-5p, hsa-miR-19b-3p, hsa-miR-4501,
hsa-miR-4794, hsa-miR-181a-5p, hsa-miR-519d-3p
